# body axis development variant

Organism: Caenorhabditis elegans
Source: WormBase phenotype annotations

Variations in the progression of a discrete axis of an animal's anatomy over time, compared to control animals.

Genes whose perturbation gives this phenotype (9):
- arx-2 (Actin-related protein 2): (RNAi) WBPaper00037146
- arx-3 (Actin-related protein 2/3 complex subunit): (RNAi) WBPaper00037146
- cdc-42 (Cell division control protein 42 homolog): (RNAi) WBPaper00037146
- dsh-2 (DiSHevelled related): (RNAi) WBPaper00037146
- gsk-3 (Glycogen synthase kinase-3): (RNAi) WBPaper00037146
- mig-5 (Segment polarity protein dishevelled homolog mig-5): (RNAi) WBPaper00037146
- mom-2 (Protein mom-2): (RNAi) WBPaper00037146
- mom-5 (Protein mom-5): (RNAi) WBPaper00037146
- Y18D10A.29 (ncRNA): (RNAi) WBPaper00037146

Further genes annotated to more specific terms (10):
- evl-20 (ADP-ribosylation factor-like protein 2)
- unc-62 (Homeobox protein unc-62)
- cec-7 (Chromo domain-containing protein)
- mrg-1 (Mortality factor related protein 1)
- unc-59 (Septin)
- mir-8205 (ncRNA)
- unc-5 (Netrin receptor unc-5)
- hmp-1 (Alpha-catenin-like protein hmp-1;Vinculin)
- gpa-16 (Guanine nucleotide-binding protein alpha-16 subunit)
- unc-61 (Septin;Septin-type G domain-containing protein)

Identifier: WBPhenotype:0000578
Parent terms: is a body region development variant
Child terms with annotated genes: posterior region development variant (4); dorsal region development variant (2); left right handedness variant (4)
